Transcription factor: Rfx3 (regulatory factor X, 3 (influences HLA class II expression))
Species: Mus musculus
Database: DoRothEA, low-confidence levels D and E
Confidence scale: A (highest, curated) to E (lowest, predicted from motifs or co-expression)

Confidence E, negative mode of regulation (713):
Acad12, Hnrnpf, Mark3, Nr2c2, Cep164, Epcip, Ankrd44, Zbtb37, Pan3, Map3k2, Aplp1, Thoc1, Angel2, Pced1b, Lyst, Zc3h6, Kif24, Mre11a, Eml4, Cfap251, Gnl1, Trim33, Tub, Stimate, Mgat4c,
Maml2, Gpr135, Sorbs2, Cdc14a, Nin, Ccdc181, Nfatc2, Dbn1, Vps13c, Aph1c, Zfp326, Abat, Arid4a, Aldh1l1, Pick1, Tctn2, Six3, Asxl1, Senp6, Trp53bp1, Ttbk2, Ikzf5, Ccdc82, Dmtf1, Rundc1,
Arnt, Ankrd10, Derl3, Txndc17, Myadm, Mrtfb, Map4k5, Abcc1, Gtf2f1, Agtpbp1, Efcab7, Fmr1, Cep120, Ddhd1, Rasa1, Zbtb44, Dmac2, Gabrg1, Pex5l, Vrk3, Ptpn13, Spata33, Fxyd1, Fhad1, Gcc2,
Wipf2, Mon2, Ctnnd2, Mvk, Wnk3, Epm2aip1, Tmem67, Pabir3, Nktr, Rer1, Fndc3a, Cyb561, Pitpnm1, Rin1, Csnk1g2, Rictor, Map1a, Msl1, Efhc1, Ankrd13d, Hdac7, Pik3r2, Phtf1, Sardh, Sepsecs,
Il5ra, Mysm1, Spata6, Il18, Celf6, Trim2, Arhgap25, Atp11a, Mapk8, Katnal1, Katnal2, Foxn2, Pnisr, Ankhd1, Akap11, Zfp451, Trp53inp1, Ccdc30, Rasal2, Trim46, Zfp953, Abi2, Gck, Syne1, Slc4a7,
Rimklb, Osbp2, U2af1, Washc4, Eif3i, Morn3, 1700030K09Rik, Ranbp10, Ccnt2, Coq6, Cfap69, Tekt1, Ift22, Orai3, Creb1, Atg2b, Sesn3, Slc4a2, Ptpdc1, Cryzl1, Ark2n, Fbxl2, Naa16, Cubn, Caly,
Brwd1, Dnah2, Acsm1, Aagab, Prkar2b, Ccn3, Zmym2, Zfp595, Arhgap32, Rasgef1b, Mbd6, Clasp2, Ttc23l, Iqcg, Cdk2ap2, Cyp39a1, Catip, Cfap61, Cwc25, Map3k4, Eri3, U2surp, Gng2, Dnah6, 1700008O03Rik,
Pltp, P3h3, Wiz, Dlec1, Smad5, Zp1, Cdh22, Paxbp1, Gcnt7, G2e3, Tmem231, Cep57, Zfp763, Nav3, Pum1, Dicer1, Cntln, B3galt5, Zscan18, Ino80d, Tmem9, Rps6ka5, Ahi1, Ppm1e, Abitram,
Ccdc34, Aph1b, Dennd2a, Zfp473, Ppp1r12a, Stk33, Tex56, Brsk2, Rnf182, Cfap210, Ddx17, Nme9, Rbm25, Btbd3, Cfap91, Doc2a, Msi2, Dnali1, Prkd3, Cyp11a1, Iqch, Micu3, Dnttip1, Ttf1, Cfap36,
Dlgap3, Pomgnt1, Rufy3, Smc5, Camk2a, Zdhhc17, Sdk2, Bclaf3, Ttc39b, Cspp1, Vps13b, Hnrnph1, Zc3h10, Pbxip1, Ankrd45, Tnks, Nr2f2, Gstz1, Nol4, Snx4, Dach2, Gulp1, Cfap44, Nox4, Arhgef10l,
Spata2, Clcn6, Mipol1, Lrp6, Cib4, Ptges3l, Fndc9, Phip, Trit1, Cep126, Ralgapa1, Chic1, Hsp90b1, Klhdc1, Tmem132a, Thoc2, Saxo4, Rgs3, Baz2b, Mapre2, Ppp6r3, Letm2, Zfhx4, Aplf, Brd2,
Deup1, Vamp4, Ift81, Dtna, Zbtb25, Ankar, Wdr13, Fgd4, Spdye4a, Ric1, Usp45, Etnk1, Mbtd1, Apc2, Zfp287, Plcb4, Hsph1, Zfp324, Bclaf1, Trappc2l, Hycc2, Cfap45, Pak6, Cnot7, Lrrc73,
Gpr107, Mvp, Zfp457, Carf, Sycp2, Tmem212, Dtwd1, Notch1, Nphp3, Mcm7, Ncor2, Sik3, Xrn1, Nkain4, Zfy1, Pnma1, Elk4, Pde4b, Dpy19l3, Cimap3, Ccdc184, Mageh1, Hic1, Srgap1, Sec61a2,
Crbn, Apobec4, Arhgap42, Pkp4, Rev1, Ccdc50, Dxo, Mapkbp1, Lrig2, Fbxo3, Fam91a1, Nek10, Atat1, Rcor3, Ap1s1, Fhl1, Strn4, Nudcd1, Eps15, Cpne2, Nono, Nkain1, Bicc1, Lrch3, Amz1,
Srsf10, Cep290, Trdmt1, Myo5b, Riiad1, Slc12a1, Zfp445, Peak1, Ccp110, Hpcal1, Tbc1d32, Mtmr7, Itsn1, Gprasp1, N4bp2l2, Prkar1b, Cpsf6, Rnf139, Qtrt2, Sox3, Fktn, Rbpj, Dgkh, Dnah1, Syt6,
Slc25a27, Endov, Mbnl3, Ythdc1, Fam76b, Ipo11, Nog, Snhg4, Chl1, L1cam, Maskbp3, Ap2s1, Ift70b, Rpl35a, Klhl18, Dmtf1l, Lrriq1, Ccdc66, Luc7l3, Kdm3a, Arglu1, Gpatch2l, Tspyl4, Smg7, Psip1,
Taok2, Atxn3, Plekhg5, Napb, Ccdc74a, Hsd17b13, Intu, Sf3b1, Ift70a1, Chd6, Slc25a36, Fnbp4, Braf, Kif27, Rab8b, Tsnaxip1, Steap2, Kcna3, Galns, Pms1, Hectd2, Poll, Tut4, Crebzf, Fgfr2,
Dcun1d4, Efhd2, Cdk4, Aldoa, Glcci1, Senp3, Fsd1l, Elp1, Ccdc186, Xpr1, Plxnb1, Pot1a, Hpcal4, Marchf7, Zfp791, Brwd3, Mctp1, Strip1, Slc8a3, Impg1, Atosa, Abca5, C2cd3, Mtf2, Qsox2,
Pknox2, Rnf217, Pou2f1, Zfp292, 1700012B09Rik, Rnd2, Slc3a1, Iqcn, Ttc21b, Tasp1, Fgf1, Smarcad1, Ift70a2, Tfap2e, Wfdc3, 4933427D14Rik, Mob1b, Tmem234, Ywhaq, Nudt2, Sh3pxd2a, Ppp1r21, Spata13, Parp8, Tcf4,
Ttc17, Got1l1, Serpine1, Asb3, Wsb1, Magi1, Zfp9, Cstpp1, Glmn, Snx13, Ica1l, Phc3, Spem1, Cbx8, Rtl6, Ank2, Tbcel, Hmg20b, Gas7, Kmt2a, Adgrg1, Tyw2, Casd1, Fubp1, Zfp638,
Palm3, Ankrd54, C1qtnf9, Jam3, Zfp280d, Whr1, Dnajc10, Map4k3, Cfap97, Polk, Odf2l, Trpc1, Pnma8a, Prkcg, Thsd7a, Chrna3, Fgf11, Cep85l, Ccdc191, Tex264, Cyria, Ca5b, Senp7, Rasa2, Dync2li1,
Tmie, Npepl1, Msantd1, Oga, Cast, Kifc3, Gpr19, Ajap1, Atf2, Rufy2, Uhrf2, Dusp21, Zc2hc1a, Srrm1, Mapk10, Akt3, Cfap54, Gnai2, Ubn2, Marchf6, Pnma8b, Ccdc39, Klf4, Nol4l, Ldlrad4,
Alg10, Ap4m1, Angel1, Hmbox1, Aarsd1, Prss54, Nacad, Cep57l1, Por, Aspdh, Cplane2, Ttc14, Caprin2, Arid2, Pmfbp1, Nipbl, Ptar1, Ulk4, Scml4, Phf3, Mzf1, Aldoart2, Klhdc8b, Diaph3, Arg2,
Bltp1, Ube2z, Stoml2, Tldc2, Catsperb, Ift122, Rab36, Cbx5, Ctxn2, Anks3, Ctdspl2, Ppwd1, Iqsec1, Zfp738, Asb14, Ppp4r3a, Crip2, Tcerg1, Rfx7, Rnf32, Necap1, Wdr19, Mpped2, Tet2, Akap6,
Swsap1, Spata6l, Gfer, Sf1, Tspoap1, Pcf11, Bptf, Sulf2, Srsf11, Zbtb10, Plag1, Cep295nl, Ddx47, Ets2, Plin5, Cntrl, Col2a1, Kif3a, Eif4e3, Rc3h1, Limch1, Spice1, Eml1, Add3, Sclt1,
Gpr179, Pxk, Cstf2, Repin1, Smchd1, Oxr1, Sp4, Dpy19l2, Dnajb14, Dnaaf11, Zfp207, Cimap1c, Idh2, L3mbtl2, Chn1, Rexo2, Slc23a1, Cfap74, Fer, Itgb3bp, Cep170, Nsd3, Cep95, Cxadr, Tbrg1,
Ogt, Atp8a1, Atad2b, Pacsin1, Naglu, Arid4b, Phc1, Nhs, Ptbp2, Chmp1a, Zranb2, Rapgef6, Aldoart1, Ccdc42, Gabbr1, Smarcc2, Armc2, Wdpcp, Ift56, Ecscr, AW554918, Hace1, Cep112, Dgke, Pde8a,
Pcsk1n, Anapc4, Dse, Spdye4b, Pakap, Clic5, Ythdc2, Ptpre, Pycr2, Zfp354b, Pot1b, Rpl21, Rfx4, Eml2, Ppp1r17, Cep44, Sytl2, Zfp24, Cimip4, Pola2, Jakmip2, Vps36, Fam135b, Axin1, Gde1,
Psmb7, Ngef, Zfy2, Zfat, Kdm6b, Jmjd8, Zkscan16, Atp2b4, Cnot6l, Alms1, Zng1, Acad10, Chlsn
